Disease: dyschromatosis, ichthyosis, deafness, and atopic disease
Species: Danio rerio
Database: Alliance of Genome Resources disease annotations
Description: A syndrome characterized by generalized hyperpigmentation with hypopigmented spots, ichthyosis, sensorineural hearing loss, atopic dermatitis, asthma, and allergic rhinitis that has material basis in compound heterozygous mutation in the OSBPL2 gene on chromosome 20q13.
Identifier: DOID:0070723
Synonyms: DIDA
Parent terms: is a autosomal recessive disease; is a syndrome
Evidence codes: IEA electronic annotation

Associated genes (2):
- osbpl2a (oxysterol binding protein-like 2a): implicated via orthology, IEA based on OSBPL2 (Hsa)
- osbpl2b (oxysterol binding protein-like 2b): implicated via orthology, IEA based on OSBPL2 (Hsa)
